Organism: Rattus norvegicus
Source: Gene Ontology annotations
Aspect: biological process
Further genes annotated only to more specific terms: 1248
Evidence codes: IEA electronic annotation; IEP expression pattern; IMP mutant phenotype; ISO sequence orthology

Genes annotated directly (6):
- Dmrt1 (doublesex and mab-3 related transcription factor 1): acts upstream of or within, ISO
- Alpl (alkaline phosphatase, biomineralization associated): acts upstream of or within, ISO
- Ppp1r9b (protein phosphatase 1, regulatory subunit 9B): involved in, IEP PMID:18096161
- Csf1 (colony stimulating factor 1): involved in, ISO
- Stxbp1 (syntaxin binding protein 1): involved in, IMP PMID:16951547
- Cbx7 (chromobox 7): involved in, IEP PMID:23354331

Genes annotated directly: involved in, IEA (7):
- Nr0b1 (nuclear receptor subfamily 0, group B, member 1)
- Msh2 (mutS homolog 2)
- Shh (sonic hedgehog signaling molecule)
- Kitlg (KIT ligand)
- Ihh (Indian hedgehog signaling molecule)
- Dhh (desert hedgehog signaling molecule)
- Dedd (death effector domain-containing)

GO term: developmental process involved in reproduction
A developmental process in which a progressive change in the state of some part of an organism, germline or somatic, specifically contributes to its ability to form offspring.
Identifier: GO:0003006
Parent terms: is a reproductive process; is a developmental process
Child terms with annotated genes: antral ovarian follicle growth (14); cumulus cell differentiation (2); ovarian follicle atresia (5); oocyte growth (3); oocyte maturation (33); acrosome assembly (47); Mullerian duct regression (4); maternal placenta development (54); germ cell development (454); spermatogenesis (754); primary spermatocyte growth (1); sperm axoneme assembly (37); sperm individualization (3); oocyte construction (4); oocyte axis specification (4); sex determination (31); sex differentiation (418); oocyte differentiation (59); vitelline membrane formation (1); Leydig cell differentiation (20); genitalia morphogenesis (18); ectopic germ cell programmed cell death (8); gonad morphogenesis (2); oviduct epithelium development (5); development of animal secondary sexual characteristics (13); development of primary sexual characteristics (350); decidualization (38); sperm capacitation (32); spermatid differentiation (310); reproductive structure development (432); Sertoli cell differentiation (36); Sertoli cell development (29); Sertoli cell fate commitment (1); prostate gland morphogenesis (31); prostate glandular acinus development (12); cell differentiation involved in embryonic placenta development (31); prostate gland growth (14); prostate gland epithelium morphogenesis (29); prostate gland stromal morphogenesis (4); epithelial cell differentiation involved in prostate gland development (15); mammary gland branching involved in pregnancy (7); tertiary branching involved in mammary gland duct morphogenesis (3); uterus morphogenesis (6); seminal vesicle epithelium development (1); paramesonephric duct development (5); sperm flagellum assembly (72); spermatid cytoplasm removal during spermiation of flagellated sperm (1)
